GO term: positive regulation of immature T cell proliferation in thymus
Species: Mus musculus
Database: Gene Ontology annotations
Description: Any process that activates or increases the frequency, rate or extent of immature T cell proliferation in the thymus.
Identifier: GO:0033092
Synonyms: positive regulation of thymic T cell proliferation; positive regulation of thymocyte cell proliferation; positive regulation of thymocyte proliferation
Parent terms: is a regulation of immature T cell proliferation in thymus; is a positive regulation of immature T cell proliferation
Regulates: positively regulates immature T cell proliferation in thymus
Aspect: biological process
Evidence codes: IBA biological aspect of ancestor; IMP mutant phenotype; ISO sequence orthology

Genes annotated directly (5):
- Foxp3 (forkhead box P3): acts upstream of or within, IMP (positively regulates immature T cell proliferation in thymus) PMID:16230479
- Bmi1 (Bmi1 proto-oncogene, polycomb ring finger): involved in, IMP PMID:15964995
- Shh (sonic hedgehog signaling molecule): involved in, IMP PMID:14764698; IMP PMID:19273836
- Il1a (interleukin 1 alpha): involved in, IBA
- Il1b (interleukin 1 beta): involved in, IBA; ISO
